granular cell tumor
Homo sapiens, Harmonizome dataset DISEASES Text-mining Gene-Disease Association Evidence Scores

Set type: disease
Association: gene-disease associations from automated text-mining of biomedical literature
Measurement: association by text-mining

Genes (42):
ENO2, CD68, INHA, MB, PROM2, CALB2, PGM1, MLANA, LYPD1, LYZ, GNPDA1, NGFR, B3GAT1, HAVCR1, AVP, SOX10, S100A9, GFAP, GREM1, LGALS3, SPARC, CLDN1, SLC2A1, CLDN7, SYP,
CD34, MIB1, SPP1, S100A6, NR5A1, FOXO4, MITF, PROS1, ITGA5, TFE3, NOG, DES, PCNA, DCXR, S100A4, NES, SCN5A
